Organism: Rattus norvegicus
Source: Rat Genome Database disease ontology annotations
Evidence codes: ISO sequence orthology; ISS sequence or structural similarity

Genes annotated directly (3):
- Aspg (asparaginase): ISO from ClinVar PMID:28492532
- Dync1h1 (dynein cytoplasmic 1 heavy chain 1): ISO from OMIM; ISO from ClinVar PMID:10862709; ISS from MouseDO
- Hsp90aa1 (heat shock protein 90 alpha family class A member 1): ISO from ClinVar PMID:28492532

Disease: Charcot-Marie-Tooth disease axonal type 2O
A Charcot-Marie-Tooth disease type 2 that has material basis in heterozygous mutation in the DYNC1H1 gene on chromosome 14q32.
Identifier: DOID:0110175
Synonyms: autosomal dominant Charcot-Marie-Tooth disease type 2O; Charcot-Marie-Tooth disease, axonal, autosomal dominant, type 2O; Charcot-Marie-Tooth neuropathy, axonal, type 2O; CMT2O
Parent terms: is a Charcot-Marie-Tooth disease type 2; is a autosomal dominant disease
